Organism: Caenorhabditis elegans
Source: TargetScan Worm 6.2
Method: predicted from conserved seed matches in 3' UTRs; 8mer sites are usually the strongest, then 7mer-m8 and 7mer-A1

Predicted targets with a conserved site (81):
- acs-19 (Acetyl-coenzyme A synthetase)
- ark-1 (Ack-related non-receptor tyrosine kinase)
- B0361.9 (PAN domain-containing protein)
- B0403.3 (uncharacterized protein)
- bus-24 (Post-GPI attachment to proteins factor 2-like)
- C09D4.3 (Protein kinase domain-containing protein)
- C15H9.5 (GOST seven transmembrane domain-containing protein)
- C46C2.2 (Major facilitator superfamily (MFS) profile domain-containing protein)
- cdc-42 (Cell division control protein 42 homolog)
- cebp-1 (CCAAT/enhancer-binding protein homolog 1)
- clh-5 (Chloride channel protein)
- crh-2 (CREB homolog crh-2)
- cutl-28 (CUTiclin-Like)
- cyb-1 (G2/mitotic-specific cyclin-B1)
- D1053.3 (Ras family protein)
- daf-41 (Co-chaperone protein daf-41)
- deb-1 (Vinculin)
- dnj-1 (DnaJ homolog subfamily B member 1)
- dnj-20 (DnaJ homolog dnj-20)
- dpy-20 (Protein dumpy-20)
- efn-2 (Ephrin RBD domain-containing protein)
- egl-44 (TEA domain-containing protein;Transcription enhancer factor-like protein egl-44)
- ets-4 (Transcription factor ets-4)
- exc-7 (RRM domain-containing protein)
- F09F7.5 (CRIB domain-containing protein)
- F13B12.4 (Putative pyridoxal-phosphate dependent protein F13B12.4)
- F35B12.10 (CTCK domain-containing protein)
- F42E11.3 (Brp/Blh family beta-carotene 15,15'-monooxygenase)
- flwr-1 (Calcium channel flower)
- gdi-1 (Rab GDP dissociation inhibitor)
- gei-1 (START domain-containing protein)
- golg-5 (Golgin-84)
- gon-1 (A disintegrin and metalloproteinase with thrombospondin motifs gon-1;Peptidase M12B domain-containing protein)
- gras-1 (General receptor for phosphoinositides 1-associated scaffold protein 1 homolog)
- hpk-1 (Homeodomain-interacting protein kinase 1)
- hpo-35 (PB1 domain-containing protein)
- hrg-9 (Transport and Golgi organization protein 2 homolog)
- idpc-1 (EB domain-containing protein)
- iff-1 (Eukaryotic translation initiation factor 5A;Eukaryotic translation initiation factor 5A-1;Translation elongation factor IF5A C-terminal domain-containing protein)
- kel-8 (BACK domain-containing protein;BTB domain-containing protein;Kelch-like protein 8)
- lin-26 (Transcription factor lin-26)
- lsy-22 (STI1 domain-containing protein)
- mca-3 (Calcium-transporting ATPase)
- mig-2 (Ras-related C3 botulinum toxin substrate 1;Signal recognition particle protein)
- nas-8 (Zinc metalloproteinase nas-8)
- nhr-23 (Nuclear hormone receptor family member nhr-23)
- nhr-34 (Nuclear hormone receptor family member nhr-34)
- nhx-5 (Sodium/hydrogen exchanger)
- odd-2 (Protein odd-skipped-related 2)
- paqr-1 (Adiponectin receptor protein 1;Progestin and adipoQ receptor-like protein 1)
- par-1 (Serine/threonine-protein kinase par-1)
- pat-12 (Protein pat-12)
- peptidase
- ppk-1 (PIPK domain-containing protein)
- prmn-1 (PRoMiNin (5-transmembrane domain glycoprotein) homolog)
- puf-9 (PUM-HD domain-containing protein)
- R04B5.11 (Transposase)
- rap-1 (Ras-related protein Rap-1)
- ras-1 (R-RAS related)
- rga-2 (Rho GTPase-activating protein 20)
- rom-4 (Peptidase S54 rhomboid domain-containing protein;Rhomboid-like protein)
- sem-2 (Transcription factor sem-2)
- T11F9.1 (G-protein coupled receptors family 1 profile domain-containing protein)
- T16G12.6 (Exportin-T)
- tag-97
- tlk-1 (Protein kinase domain-containing protein;Serine/threonine-protein kinase tousled-like 1)
- tps-1 (Alpha,alpha-trehalose-phosphate synthase)
- trpp-9 (Trafficking protein particle complex subunit 9)
- ttc-37 (TPR_REGION domain-containing protein)
- ucr-2.2 (Peptidase M16 N-terminal domain-containing protein)
- unc-36 (Voltage-dependent calcium channel unc-36)
- unc-44 (AO66 ankyrin;Ankyrin-2;Trans-sialidase;UNC-44;ZU5 domain-containing protein)
- unc-62 (Homeobox protein unc-62)
- unc-89 (Muscle M-line assembly protein unc-89)
- vab-3 (Paired box protein 6 homolog)
- vha-19 (V-type proton ATPase subunit S1)
- vha-20 (Renin receptor-like C-terminal transmembrane spanning segment domain-containing protein)
- W01C8.5 (DM13 domain-containing protein)
- Y42H9B.3 (uncharacterized protein)
- Y72A10A.1 (F-box domain-containing protein;F-box/FBD/LRR-repeat protein;FBD domain-containing protein)
- YER141W

microRNA family (representative): cel-miR-1823
